Relations of Homo sapiens RAD23A in curated interaction databases, through Pathway Commons

RAD23A interacts with A2M (IntAct/BioGRID) [PMID 21163940]; ACBD5 (BioGRID) [PMID 34079125]; ADARB1 (BioGRID) [PMID 19292762]; ADRM1 (IntAct/DIP/BioGRID/HPRD) [PMID 16990800, 18497817, 19013454]; ALDH1B1 (BioGRID) [PMID 31536960]; ALDH2 (BioGRID) [PMID 31536960]; ANKRD40 (IntAct/BioGRID) [PMID 25416956]; ARFGAP3 (IntAct) [PMID 32814053]; ARHGAP6 (BioGRID) [PMID 19292762]; ARL4C (BioGRID) [PMID 33961781]; ARL4D (BioGRID) [PMID 33961781]; ARPP19 (BioGRID) [PMID 19292762]; ATXN1 (IntAct) [PMID 32814053]; ATXN3 (BIND/IntAct/BioGRID/HPRD) [PMID 10915768, 16712842, 16713569, 17935801, 19013454, 22970133 and 3 more]; ATXN7 (IntAct/BioGRID/HPRD) [PMID 16713569]; BASP1 (BioGRID) [PMID 19013454]; BECN1 (BioGRID) [PMID 27613096]; BHLHE22 (BioGRID) [PMID 19292762]; BRCA2 (IntAct/BioGRID) [PMID 16712842]; BRD4 (BioGRID) [PMID 32416067]; CAMK2A (BioGRID) [PMID 23260144]; CCNA2 (BioGRID) [PMID 18485873]; CDC25A (BioGRID) [PMID 27432908]; CDC34 (BioGRID) [PMID 22863883]; CDC37 (IntAct/BioGRID) [PMID 21163940].
RAD23A interacts with CDKN3 (BioGRID) [PMID 27432908]; CEP250 (BioGRID) [PMID 23443559]; CEP76 (BioGRID) [PMID 23443559]; CETN2 (BioGRID) [PMID 35271311]; CHEK1 (BioGRID) [PMID 26296656]; CIMIP4 (BioGRID) [PMID 33961781]; CLDN19 (BioGRID) [PMID 33961781]; CLNS1A (BioGRID) [PMID 22939629]; CNTROB (IntAct/BioGRID) [PMID 32296183]; COL14A1 (BioGRID) [PMID 19292762]; COL20A1 (BioGRID) [PMID 33961781]; CORO1B (BioGRID) [PMID 26344197]; CREBBP (BioGRID) [PMID 11196199]; CSNK1D (IntAct/BioGRID) [PMID 32707033, 32814053]; CTSA (BioGRID) [PMID 19292762]; DAZAP2 (IntAct/BioGRID) [PMID 32296183]; DBI (IntAct/BioGRID) [PMID 21900206]; DCLRE1B (HPRD) [PMID 16990800]; DCTPP1 (BioGRID) [PMID 22863883]; DEFA6 (BioGRID) [PMID 19292762]; DHRS9 (HPRD) [PMID 16990800]; DIABLO (BioGRID) [PMID 31536960]; DLG4 (BioGRID) [PMID 23260144]; DNAJC9 (BioGRID) [PMID 33957083]; ECH1 (BioGRID) [PMID 31536960].
RAD23A interacts with ECSIT (IntAct/BioGRID) [PMID 21163940]; EEF1A1 (IntAct/BioGRID) [PMID 16712842, 19013454]; EEF1B2 (BioGRID) [PMID 19292762]; EEF2 (IntAct/BioGRID) [PMID 16712842]; ELAVL4 (IntAct) [PMID 32814053]; ELOC (HPRD) [PMID 16990800]; EP300 (BIND/HPRD) [PMID 11196199]; EPS15 (BioGRID) [PMID 19013454]; ERC1 (BioGRID) [PMID 19013454]; EWSR1 (IntAct/BioGRID/HPRD) [PMID 16189514]; FAF1 (BioGRID) [PMID 19013454]; FBL (IntAct/BioGRID) [PMID 29568061]; FH (BioGRID) [PMID 31536960]; FILIP1 (BioGRID) [PMID 21784850]; FKBP9 (BioGRID) [PMID 22863883]; GCC2 (BioGRID) [PMID 19013454]; GNPDA1 (BioGRID) [PMID 22863883]; GTF2E2 (BioGRID) [PMID 19292762]; GTF2H1 (BioGRID) [PMID 14706819]; GTF3C4 (BioGRID) [PMID 22863883]; H3C1 (BioGRID) [PMID 36089195]; H3C10 (BioGRID) [PMID 36089195]; H3C11 (BioGRID) [PMID 36089195]; H3C12 (BioGRID) [PMID 36089195]; H3C2 (BioGRID) [PMID 36089195].
RAD23A interacts with H3C3 (BioGRID) [PMID 36089195]; H3C4 (BioGRID) [PMID 36089195]; H3C6 (BioGRID) [PMID 36089195]; H3C7 (BioGRID) [PMID 36089195]; H3C8 (BioGRID) [PMID 36089195]; H4C1 (BioGRID) [PMID 32209475]; H4C11 (BioGRID) [PMID 32209475]; H4C12 (BioGRID) [PMID 32209475]; H4C13 (BioGRID) [PMID 32209475]; H4C14 (BioGRID) [PMID 32209475]; H4C15 (BioGRID) [PMID 32209475]; H4C16 (BioGRID) [PMID 32209475]; H4C2 (BioGRID) [PMID 32209475]; H4C3 (BioGRID) [PMID 32209475]; H4C4 (BioGRID) [PMID 32209475]; H4C5 (BioGRID) [PMID 32209475]; H4C6 (BioGRID) [PMID 32209475]; H4C8 (BioGRID) [PMID 32209475]; H4C9 (BioGRID) [PMID 32209475]; HDAC2 (BioGRID) [PMID 19292762]; HERC4 (BioGRID) [PMID 22863883]; HEXA (BioGRID) [PMID 22863883]; HSPA1A (IntAct/BioGRID) [PMID 16712842, 32687490]; HSPA1B (IntAct/BioGRID) [PMID 16712842, 32687490]; HSPA7 (BioGRID) [PMID 32687490].
RAD23A interacts with HSPA8 (BioGRID) [PMID 16712842, 32687490]; HSPB1 (IntAct/BioGRID) [PMID 25277244]; HTT (IntAct) [PMID 32814053]; HUWE1 (BioGRID) [PMID 19013454]; IARS2 (BioGRID) [PMID 31536960]; IFIT3 (IntAct/BioGRID) [PMID 21163940]; IFIT5 (IntAct/BioGRID) [PMID 21163940]; IMPA2 (BioGRID) [PMID 19292762]; INHBA (BioGRID) [PMID 19292762]; ISG15 (BioGRID) [PMID 34599178]; ITGAV (IntAct) [PMID 32814053]; KCNA10 (BioGRID) [PMID 19292762]; KRTAP12-2 (IntAct/BioGRID) [PMID 32296183]; LACRT (BioGRID) [PMID 33961781]; LOXL4 (IntAct/BioGRID) [PMID 21163940]; LSM4 (BioGRID) [PMID 22939629]; MAP1LC3A (BioGRID) [PMID 27613096]; MAP3K1 (BioGRID) [PMID 25260751]; MAPT (IntAct) [PMID 35063084]; MAST1 (IntAct/BioGRID) [PMID 21163940]; MDM2 (BioGRID) [PMID 15064742]; MEA1 (BioGRID) [PMID 33961781]; MED20 (IntAct/BioGRID) [PMID 25281560]; MEN1 (BioGRID) [PMID 23508102]; MINDY3 (IntAct/BioGRID) [PMID 25416956, 31515488, 32296183].
RAD23A interacts with MKRN1 (IntAct/BioGRID) [PMID 32296183]; MORC3 (BioGRID) [PMID 19013454]; MPG (BioGRID/HPRD) [PMID 10854423]; MSH6 (HPRD) [PMID 16990800]; MYO6 (BioGRID) [PMID 26344197]; NAP1L1 (HPRD) [PMID 16990800]; NDUFB3 (BioGRID) [PMID 19292762]; NEDD8 (IntAct/BioGRID) [PMID 30659753, 33665565]; NGLY1 (IntAct/BioGRID) [PMID 22575648, 25416956, 31515488, 32296183]; NME2 (IntAct) [PMID 17353931]; NPM2 (BioGRID) [PMID 33961781]; NRTN (BioGRID) [PMID 19292762]; NT5C2 (BioGRID) [PMID 22863883]; NT5DC3 (BioGRID) [PMID 35831314]; NUTM2F (BioGRID) [PMID 32296183]; OGFOD1 (BioGRID) [PMID 22863883]; OGT (BioGRID) [PMID 32994395]; OTUD1 (IntAct/BioGRID) [PMID 19615732]; PARP1 (BioGRID) [PMID 24140708]; PAX3 (HPRD) [PMID 17662948]; PCBP2 (BioGRID) [PMID 19292762]; PCDH10 (BioGRID) [PMID 23260144]; PCMT1 (BioGRID) [PMID 22939629]; PCNA (BioGRID) [PMID 22863883]; PDE6D (IntAct/BioGRID/HPRD) [PMID 16189514].
RAD23A interacts with PELO (HPRD) [PMID 16990800]; PHAX (IntAct/BioGRID) [PMID 21900206]; PHGDH (BioGRID) [PMID 26344197]; PI4K2A (IntAct/BioGRID) [PMID 21163940]; PLCG2 (BioGRID) [PMID 19292762]; PLEKHF2 (BioGRID) [PMID 35831314]; PLPPR1 (IntAct) [PMID 32814053]; POLR2G (BioGRID) [PMID 19292762]; PPARA (IntAct) [PMID 32814053]; PPP3CA (BioGRID) [PMID 19292762]; PRDX1 (BioGRID) [PMID 22939629]; PRKN (BioGRID) [PMID 19013454, 23503661]; PRLR (BioGRID) [PMID 19292762]; PRNP (BioGRID) [PMID 36543142]; PSEN1 (BioGRID) [PMID 21163940]; PSMA1 (BioGRID) [PMID 19013454]; PSMA2 (BioGRID/HPRD) [PMID 16990800, 19013454]; PSMA3 (BioGRID/HPRD) [PMID 16990800, 19013454]; PSMA4 (BioGRID) [PMID 19013454]; PSMA5 (BioGRID/HPRD) [PMID 16990800, 19013454]; PSMA6 (BioGRID/HPRD) [PMID 16990800, 19013454]; PSMA7 (BioGRID/HPRD) [PMID 16990800, 19013454]; PSMB1 (BioGRID/HPRD) [PMID 16990800, 19013454]; PSMB2 (BioGRID) [PMID 19013454, 32723828]; PSMB3 (BioGRID) [PMID 19013454].
RAD23A interacts with PSMB4 (BioGRID) [PMID 19013454]; PSMB5 (BioGRID) [PMID 19013454]; PSMB6 (BioGRID) [PMID 19013454]; PSMB7 (BioGRID/HPRD) [PMID 16990800, 26344197]; PSMB9 (BioGRID) [PMID 19292762]; PSMC1 (BioGRID/HPRD) [PMID 16990800, 19013454, 26344197]; PSMC2 (IntAct/BioGRID/HPRD) [PMID 16712842, 16990800, 19013454, 23260144, 26344197]; PSMC3 (BioGRID/HPRD) [PMID 16990800, 19013454]; PSMC4 (BioGRID/HPRD) [PMID 16990800, 19013454]; PSMC5 (BioGRID/HPRD) [PMID 14706819, 16990800, 19013454]; PSMC6 (HPRD) [PMID 16990800]; PSMD1 (IntAct/BioGRID) [PMID 16712842, 19013454, 26296656, 26344197]; PSMD11 (BioGRID/HPRD) [PMID 16990800, 19013454]; PSMD12 (BioGRID/HPRD) [PMID 16990800, 19013454]; PSMD13 (BioGRID/HPRD) [PMID 16990800, 19013454]; PSMD14 (BioGRID) [PMID 19013454, 35530310]; PSMD2 (IntAct/BioGRID/HPRD) [PMID 16990800, 19013454, 26344197, 32814053]; PSMD3 (BioGRID) [PMID 19013454]; PSMD4 (BIND/IntAct/BioGRID/HPRD) [PMID 10488153, 11827521, 12970176, 14557549, 14621999, 16105547 and 8 more]; PSMD5 (BioGRID) [PMID 19013454]; PSMD6 (BioGRID/HPRD) [PMID 16990800, 19013454]; PSMD7 (BioGRID) [PMID 19013454]; PSMD8 (BioGRID) [PMID 19013454]; PSME4 (BioGRID) [PMID 19013454]; PTTG1 (BioGRID) [PMID 18485873].
RAD23A interacts with PYGL (BioGRID) [PMID 22863883]; RABGEF1 (IntAct/BioGRID) [PMID 32296183]; RAD23B (BioGRID/HPRD) [PMID 8692695, 16105547, 16990800, 17662948]; RAP1GAP2 (BioGRID) [PMID 19292762]; RCL1 (HPRD) [PMID 16990800]; REL (IntAct/BioGRID) [PMID 32296183]; RHBDD2 (IntAct) [PMID 32814053]; RHOA (IntAct) [PMID 34591642]; RIGI (BioGRID) [PMID 32513696]; RNASEL (BioGRID) [PMID 19292762]; RNF115 (BioGRID) [PMID 22315970]; RNF32 (IntAct/BioGRID) [PMID 21163940]; RNF40 (BioGRID) [PMID 19292762]; RNF41 (IntAct/BioGRID) [PMID 32296183]; RPN1 (HPRD) [PMID 12200120]; RPS27A (IntAct/DIP/BioGRID/HPRD) [PMID 16007098, 16712842, 23562397, 23823328, 32296183]; SCN10A (BioGRID) [PMID 19292762]; SEC24D (BioGRID) [PMID 19292762]; SEM1 (IntAct/BioGRID) [PMID 19013454, 24811749]; SERF2 (HPRD) [PMID 16990800]; SGCA (IntAct) [PMID 32814053]; SH3RF1 (BioGRID) [PMID 32296183]; SH3RF2 (BioGRID) [PMID 24130170]; SHARPIN (BioGRID) [PMID 33961781]; SLC44A5 (IntAct) [PMID 32814053].
RAD23A interacts with SMURF1 (BioGRID) [PMID 20804422]; SORD (BioGRID) [PMID 22939629]; SPANXN3 (BioGRID) [PMID 33961781]; SPOCK2 (BioGRID) [PMID 19292762]; SQSTM1 (IntAct/BioGRID/HPRD) [PMID 16189514, 19013454, 31515488]; SRSF2 (BioGRID) [PMID 22939629]; ST6GAL1 (BioGRID) [PMID 19292762]; SUMO3 (BioGRID) [PMID 26344197]; SUV39H1 (IntAct) [PMID 32814053]; SZT2 (BioGRID) [PMID 16712842]; TACC3 (BioGRID) [PMID 22939629]; TBCE (BioGRID) [PMID 22863883]; TINAG (BioGRID) [PMID 19292762]; TMOD3 (BioGRID) [PMID 26344197]; TNFAIP3 (IntAct/BioGRID) [PMID 32296183]; TNFRSF9 (BioGRID) [PMID 19292762]; TNNT1 (BioGRID) [PMID 33961781]; TP53 (BioGRID) [PMID 15064742, 16105547]; TPK1 (BioGRID) [PMID 19292762]; TPT1 (BioGRID) [PMID 28846114]; TRAF2 (IntAct/BioGRID/HPRD) [PMID 16189514, 23357418, 25416956, 27534557, 31515488, 32296183]; TRAF3 (IntAct/BioGRID) [PMID 32296183]; TRAF3IP3 (IntAct) [PMID 32814053]; TRAF5 (IntAct/BioGRID) [PMID 25416956]; TRAF6 (IntAct/BioGRID) [PMID 32296183].
RAD23A interacts with TRIM25 (BioGRID) [PMID 29117863]; TRIM39 (IntAct/BioGRID) [PMID 32296183]; TRIM50 (IntAct/BioGRID) [PMID 32296183]; TRIM54 (IntAct/BioGRID) [PMID 25416956]; TRIM55 (IntAct/BioGRID) [PMID 32296183]; TRIM67 (BioGRID) [PMID 36215168]; TRIM8 (IntAct/BioGRID) [PMID 32296183]; TRIP6 (IntAct/BioGRID) [PMID 21516116, 25416956]; TRNT1 (BioGRID) [PMID 22863883]; TWIST1 (BioGRID) [PMID 31487504]; TXNL1 (BioGRID) [PMID 19013454]; UBA1 (IntAct/BioGRID) [PMID 16712842, 25260751, 31536960]; UBA3 (IntAct) [PMID 16712842]; UBA52 (IntAct/DIP/BioGRID/HPRD) [PMID 16007098, 16712842, 23562397, 23823328, 32296183]; UBA6 (BioGRID) [PMID 22863883]; UBAC1 (BioGRID) [PMID 19013454]; UBB (DIP/BioGRID/HPRD) [PMID 16007098, 16712842, 23562397, 23823328, 32296183]; UBC (IntAct/DIP/BioGRID/HPRD) [PMID 12643283, 14621999, 15004330, 15949443, 16007098, 16405905 and 22 more]; UBE2N (IntAct/BioGRID) [PMID 19013454, 25260751]; UBE2R2 (BioGRID) [PMID 22863883]; UBE2V1 (IntAct) [PMID 25260751]; UBE3A (IntAct/BioGRID) [PMID 9153201, 10373495, 15263005, 17426036, 19013454, 23671107 and 5 more]; UBE4B (BioGRID) [PMID 18234089]; UBL7 (IntAct/BioGRID/HPRD) [PMID 16189514]; UBQLN1 (BioGRID) [PMID 17098253, 26344197].
RAD23A interacts with UBQLN2 (IntAct/BioGRID) [PMID 17098253, 26344197, 32296183, 33277362]; UBQLN4 (IntAct/BioGRID/HPRD) [PMID 16713569, 26344197]; UBR4 (BioGRID) [PMID 19013454]; UBXN1 (IntAct/BioGRID) [PMID 32296183]; UCHL5 (BioGRID) [PMID 19013454, 34761751]; UIMC1 (IntAct/BioGRID) [PMID 19013454, 32296183]; USP13 (BioGRID) [PMID 19013454]; USP14 (BioGRID) [PMID 19013454]; USP25 (IntAct/BioGRID) [PMID 19013454, 25416956, 31515488, 32296183, 32814053]; USP5 (BioGRID) [PMID 19013454, 22863883]; VAV2 (IntAct/BioGRID) [PMID 18654987]; VCP (BioGRID) [PMID 22970133]; VIM (IntAct/BioGRID) [PMID 16712842]; VNN1 (BioGRID) [PMID 19292762]; WARS1 (BioGRID) [PMID 22863883]; WWP2 (BioGRID) [PMID 35331737]; XPC (IntAct/BioGRID/HPRD) [PMID 9164480, 9372924, 24258024, 33961781, 34591612, 34591642]; XRCC5 (BioGRID) [PMID 19013454]; YWHAE (BioGRID) [PMID 31536960]; YY1 (IntAct) [PMID 32814053]; ZBTB26 (IntAct/BioGRID) [PMID 32296183]; ZBTB44 (IntAct/BioGRID) [PMID 25416956]; ZBTB8A (IntAct/BioGRID) [PMID 25416956, 32296183]; ZC3H3 (BioGRID) [PMID 19292762]; ZFAND6 (IntAct/BioGRID) [PMID 32296183].
RAD23A interacts with ZFPM2 (BioGRID) [PMID 19292762]; ZNF254 (BioGRID) [PMID 19292762].
RAD23A is in a complex with CETN2 (IntAct) [PMID 14681455, 16627479, 21962512, 33184426, 34731255]; XPC (IntAct) [PMID 14681455, 16627479, 21962512, 33184426, 34731255].